# B cell, Intestine

Organism: Homo sapiens
Source: CellMarker 2.0
Tissue: Intestine
Condition: normal

Marker genes (5):
- CD19 (CD19 molecule): experiment (PMID 33813036, 34147519, 34269788, 34566985, 34875227)
- PTPRC (protein tyrosine phosphatase receptor type C): reported as CD45; experiment (PMID 34875227)
- CD22 (CD22 molecule): experiment (PMID 34147519)
- MS4A1 (membrane spanning 4-domains A1): reported as CD20; experiment (PMID 32488028, 34147519)
- MEF2B (myocyte enhancer factor 2B): experiment (PMID 32603654)

Cell Ontology: CL:0000236
Papers: Human norovirus targets enteroendocrine epithelial cell in the small intestine. Nature communications 2020 (PMID 32488028) | Molecular Pathways of Colon Inflammation Induced by Cancer Immunotherapy. Cell 2020 (PMID 32603654) | Deep Analysis of the Peripheral Immune System in IBD Reveals New Insight in Disease Subtyping and Response to Monotherapy or Combination Therapy. Cellular and molecular gastroenterology and hepatology 2021 (PMID 33813036) | Interferon-Gamma-Producing CD8 + Tissue Resident Memory T Cells Are a Targetable Hallmark of Immune Checkpoint Inhibitor-Colitis. Gastroenterology 2021 (PMID 34147519) | Optimal Isolation Protocols for Examining and Interrogating Mononuclear Phagocytes From Human Intestinal Tissue. Frontiers in immunology 2021 (PMID 34566985) | Stem-like intestinal Th17 cells give rise to pathogenic effector T cells during autoimmunity. Cell 2021 (PMID 34875227) | CD16+CD163+ monocytes traffic to sites of inflammation during necrotizing enterocolitis in premature infants. The Journal of experimental medicine 2021 (PMID 34269788)
